Organism: Homo sapiens
Source: Harmonizome dataset TargetScan Predicted Nonconserved microRNA Targets
Set type: microRNA
Association: target gene-microRNA associations predicted using nonconserved miRNA seed sequences
Measurement: association by computational motif search

Genes (582):
CHCT1, CACTIN, ZNF350, DHX29, CLRN1, FBLN1, PARM1, WDR17, NXNL2, ARPP21, CR1, L3MBTL1, KCNJ2, HIVEP2, RGS22, ZNF597, PIGM, SRR, HAUS2, SIM2, BCL2L2-PABPN1, ZNF577, GPKOW, C7orf25, ZNF257,
NUB1, DAXX, SLC37A4, C20orf96, FNIP1, C9orf40, UGGT1, PARG, DCLRE1B, GOLGA8A, ACKR2, TET2, PABPN1, LOC200726, RASSF8, ZNF829, DBI, DISC1, FERRY3, ZNF503, PDE8A, CEP162, GTF2IRD2B, TMEM212, FLT3,
MYRIP, PAQR7, UBTD2, CHRNA7, AUNIP, HIPK2, BLZF1, ZNF615, ASPRV1, DPT, GSG1, LINC02902, SP1, PHF5A, ILRUN, CTAGE1, GPIHBP1, KIF21A, DRC9, ACO1, ZWINT, OGFOD3, AMIGO3, BDH2, LRRC73,
RPL28, RTN4RL1, GOLGA8B, DNAAF10, ZNF384, AHRR, GTF2IRD2, NDN, ACER2, KRT80, BTBD18, GPRASP3, LPIN3, JMJD7-PLA2G4B, PLA2G4B, DDHD1, PRDM13, OR2W5, RNLS, ULK2, CYP1B1, UBQLN2, HSPA12B, LGMN, WNK1,
RAB20, NUDT4, IPO13, MAP3K5, RAX, FEM1A, TCF19, WNT5A, DBNDD2, DLGAP1, POU5F2, SMOC1, ITGAL, PRRG1, FRAS1, PLEKHF2, GDF11, RAD18, MBTD1, FHL2, FUNDC2, MYBPH, NPY2R, DLG2, ITPRIPL2,
HEMGN, GLP1R, PATE2, ARSI, IGSF9B, CACNB4, WIPF1, UBIAD1, PALM2AKAP2, KRT73, FBXO30, NSUN5, ANGPTL7, HOXD13, VSIG4, PPP1R13L, PTPN18, CNKSR1, SPMIP7, SRSF10, GOLGA6C, AIFM2, GOLGA6A, DYRK1A, SH2D1A,
ARFIP2, POLA2, RNPEP, APMAP, NSD2, MAGEB4, IQGAP2, ISOC2, GOLGA6B, GOLGA6D, ZFTA, FLI1, GPR26, OTUD6A, MBNL3, SOST, GRM6, ADAMTS16, CHTF8, XKR7, TCF7, SACK1H, KCNV1, LRRC75A, ALS2CL,
VASH1, HLCS, ACP2, UFM1, NRXN2, YIPF6, CCDC170, WDR81, KCNH1, RILPL1, NFKBIB, SYNGR1, LIMD2, KATNAL1, ZNF544, HDDC3, MID1IP1, ADCY1, FOXF2, NOTCH3, ARSD, ADAMTSL1, SLC37A3, OXTR, DSCAM,
MAGI1, RALGAPA2, CCDC40, RNF40, IFNLR1, FRMD4A, ATAD2B, CDC25A, PTPN1, ASIC4, BZW1, RNF10, NECTIN2, FLT1, FBXL7, EMC1, IL22RA1, RASGRF2, ZNF208, ZNF814, ZFYVE9, RASSF2, FCMR, RET, STOML3,
COG4, LETMD1, EPB41L4A, MIR646HG, TRABD2B, AGO1, APCDD1L, CCDC88B, RAB6B, DDI1, EPO, PTGDR, JPT2, ADARB1, SCUBE3, BLOC1S6, PPM1L, IGFBP4, STPG1, NYX, SPR, MYO1C, ZNF480, ACTR1B, ZNF672,
AJAP1, EXOC7, MAML3, SCLY, LAPTM4A, ECHDC3, KLF2, AIF1L, RIMS4, TP53RK, SEZ6, KIF3A, KCNN4, CD9, RNF41, AUTS2, NCKAP1L, NAALADL2, TRPV6, LFNG, ORC4, UBQLN4, NAGA, EML2, RRM2,
C2CD2L, UAP1L1, NUTM2A, KCTD7, ANXA6, THEM4, PLA2G3, RALBP1, AKT2, CYB5B, RSU1, BCL6B, ZNF248, MTMR10, PSAP, TMEM215, TMEM132B, B3GNT6, SPEG, CDH23, ZNF697, NUTM2G, MPPED1, VPS26B, DZIP1L,
CDCP1, CELSR1, GPR68, HDX, TRIM62, CHIT1, BCLAF3, HMGXB3, NEDD1, CAPN10, TUBAL3, SLC22A23, LYRM2, UBTF, ABCD4, RPL10, ERMP1, MFHAS1, RPS6KL1, NSF, CHRM1, ABL1, SNIP1, SULT1C2, LRRTM2,
ADHFE1, HNF4G, NUTM2F, ORMDL2, POFUT1, TMEM167B, ZNF563, ASRGL1, AARS2, ZNF646, ZNF569, CCNA2, KANK2, CDON, LPAR4, SPRY2, MSS51, NR5A1, XPO7, TMEM174, RIPOR3, RAMP3, PEX11A, XRCC5, TMX3,
HECTD1, LRIG1, TMEM179, CNPY4, SLC16A2, BRK1, SGCD, LRRC20, TRAF4, RCC2, ADAMTS1, SNTN, RHOBTB3, MPEG1, MAL, LHFPL6, HPDL, SCNN1A, EHD4, CDH15, IER3, TOMM34, KDM3B, TRIB1, CNPY1,
SLC35F6, CERS4, ACTR1A, EPB41L1, PRR29, MYD88, ZBTB20, RAB27A, ZNF197, LOC286238, PPP1R2, LMX1B, PLCG1, RAB17, CELF5, NIPSNAP1, CPA6, ZNF229, TCP10L2, MYCL, HDAC8, CISD3, MRPL19, MAFF, BCL2L11,
ARHGEF7, FBXO44, LPAR5, ACKR5, MAP3K20, IL24, PDCD1, ZNF286B, NR2E1, MED22, SLC11A2, HEXIM2, TECRL, MTSS2, XPR1, TBX4, FAM120C, TFAP2E, NSG1, DNAJC3, POGK, CHMP4B, POMK, CYS1, TMLHE,
CIMAP2, FAM222B, TNS3, ZNF333, CPED1, KLHL5, WHR1, RNF122, CPEB4, ANKRD34A, ZNF594, FAM133A, MRPL11, GOLGA1, ZNF365, NCAPG2, SKAP2, N4BP3, BDH1, ULBP1, ZNF562, TSPAN9, NGB, NOL4L, LINC02898,
CMTM6, DIXDC1, TMEM44, SLC28A3, SPRN, CEP68, STK35, SPAG17, LINC02693, HOXD1, SYNPO2, MAPKAPK3, SORL1, ZNF575, ADGRG5, ATF6B, CTSO, CCDC137, UBA52, MMAB, CYP4X1, SAMD12, MTNR1B, LIMK2, TAF1,
EXOC5, BCKDK, ZKSCAN7, SECISBP2L, CD86, PTGER3, TTC8, RPS6KA2, TMEM108, C14orf93, SIRT5, SPEN, PABIR2, FOSB, PDCD4, TCEAL9, TFDP2, ZPLD1, ESYT1, SPATA31F1, PABPC4L, SOX8, ARHGAP24, SUCO, CHRNE,
CFAP161, HDAC11, RPL17-C18orf32, STX2, NSUN2, CNPPD1, AMER1, LONRF2, CST8, BRAP, R3HDML, TRIM25, DMTN, APOBEC3C, PDCD2, IBTK, GPBP1L1, CLEC2D, LDLRAD2, CFAP126, FAM169BP, TAP2, STRIP2, PRMT2, ATP13A3,
VIPAS39, IL11, SSR3, DDB1, CBLN3, CBLN4, RAB9A, KALRN, GPR55, TAPT1, RPL15, MARCHF1, PGF, C18orf32, LIN7C, TBC1D12, MECP2, NDRG1, TNFRSF11A, GDA, PTPRK, NAB1, PRRG2, LRP8, SLC9B2,
GAGE1, TNFSF14, IPPK, PDE1A, KCNJ11, GALNT2, ABHD12B, DCAF16, SLC33A1, XKRYP7, ABL2, GABBR2, LEPR, PHYKPL, DTNB, ARPC3, ABHD13, GFAP, M1AP, C3orf52, CCDC47, SCUBE2, MIF4GD, TNFRSF21, XKRY,
L3MBTL4, EFCAB13, USB1, GRK3, MSRA, SULF1, TRAFD1

Gene set: hsa-miR-1260b
Link: http://www.targetscan.org/cgi-bin/targetscan/vert_70/targetscan.cgi?mirg=hsa-miR-1260b
